Organism: Homo sapiens
Source: Gene Ontology annotations
Aspect: biological process
Evidence codes: IEA electronic annotation; ISS sequence or structural similarity

Genes annotated directly (1):
- RBM46 (RNA binding motif protein 46): involved in, ISS; IEA

Further genes annotated to more specific terms (2):
YTHDC2, MEIOC

GO term: cell cycle switching, mitotic to meiotic cell cycle
The process in which a cell switches cell cycle mode from mitotic to meiotic division.
Identifier: GO:0051728
Synonyms: conversion to meiotic cell cycle; entry into meiotic cell cycle; initiation of meiotic cell cycle
Parent terms: is a negative regulation of mitotic cell cycle; is a positive regulation of meiotic cell cycle; is a cell cycle switching
Child terms with annotated genes: germline cell cycle switching, mitotic to meiotic cell cycle (2)
